Set: PMC2810662-gb-2009-10-11-r121-S6.XLSX-Sheet2-E2F1 E2F1
Species: Homo sapiens
Database: Enrichr library Rummagene transcription factors
Study: PMC2810662
Set type: gene sets mined from supplementary tables of open-access papers
Resource: https://rummagene.com/

Genes (10):
CBFB E2F2 FOS NFKB1 PPARG RREB1 RUNX1 SNAI3 SPI1 STAT3
